Relations of Homo sapiens JMJD8 in curated interaction databases, through Pathway Commons

JMJD8 interacts with A4GNT (IntAct/BioGRID) [PMID 26186194, 28514442, 33961781]; APOC3 (BioGRID) [PMID 33961781]; ASGR2 (IntAct/BioGRID) [PMID 26186194, 28514442, 33961781]; ASTL (IntAct/BioGRID) [PMID 26186194, 28514442, 33961781]; BLOC1S5-TXNDC5 (BioGRID) [PMID 33961781]; CDHR5 (IntAct/BioGRID) [PMID 28514442, 33961781]; DNAJB9 (BioGRID) [PMID 33961781]; ELSPBP1 (BioGRID) [PMID 33961781]; ENTPD7 (IntAct/BioGRID) [PMID 28514442, 33961781]; FBXO6 (IntAct/BioGRID) [PMID 26186194, 28514442, 33961781]; FXN (BioGRID) [PMID 31536960]; GFRA3 (BioGRID) [PMID 33961781]; HINT1 (BioGRID) [PMID 31536960]; KIR2DL4 (BioGRID) [PMID 33961781]; KLK15 (BioGRID) [PMID 33961781]; LDLRAD1 (BioGRID) [PMID 33961781]; MBTPS1 (BioGRID) [PMID 33961781]; MOV10 (BioGRID) [PMID 22658674]; NXF1 (BioGRID) [PMID 22658674]; PDIA3 (IntAct/BioGRID) [PMID 28514442, 33961781]; PDIA6 (IntAct/BioGRID) [PMID 26186194, 28514442, 33961781]; PLD6 (BioGRID) [PMID 33961781]; PRG2 (BioGRID) [PMID 33961781]; RAB11FIP5 (BioGRID) [PMID 31536960]; SDF2L1 (BioGRID) [PMID 33961781].
JMJD8 interacts with ST6GALNAC5 (BioGRID) [PMID 26186194, 33961781]; TCTN2 (IntAct/BioGRID) [PMID 28514442, 33961781]; TGOLN2 (BioGRID) [PMID 35696571]; TNFRSF6B (BioGRID) [PMID 33961781]; TXNDC5 (IntAct/BioGRID) [PMID 26186194, 28514442]; WNT10B (IntAct/BioGRID) [PMID 26186194, 28514442, 33961781].